# Dentate granule cell, Prostate

Organism: Homo sapiens
Source: CellMarker 2.0
Tissue: Prostate
Condition: normal

Marker genes (1):
- DCX (doublecortin): experiment (PMID 30911133)

Papers: Adult hippocampal neurogenesis is abundant in neurologically healthy subjects and drops sharply in patients with Alzheimer’s disease. Nature medicine 2019 (PMID 30911133)
